negative regulation of retinal ganglion cell axon guidance
Sus scrofa, Gene Ontology annotations

Any process that decreases the frequency, rate, or extent of retinal ganglion cell axon guidance, the process in which the migration of an axon growth cone of a retinal ganglion cell (RGC) is directed to its target in the brain in response to a combination of attractive and repulsive cues.

Identifier: GO:0090260
Parent terms: is a regulation of retinal ganglion cell axon guidance; is a negative regulation of axon guidance
Regulates: negatively regulates retinal ganglion cell axon guidance
Aspect: biological process
Evidence codes: IEA electronic annotation

Genes annotated directly (1):
- SLIT2 (slit guidance ligand 2): involved in, IEA
